Phenotype: Abnormality of chromosome stability
Species: Homo sapiens
Database: Human Phenotype Ontology gene annotations
Description: A type of chromosomal aberration characterized by reduced resistance of chromosomes to change or deterioration.
Identifier: HP:0003220
Parent terms: is a Abnormal cellular physiology
Child terms with annotated genes: Increased susceptibility to spontaneous sister chromatid exchange (1); Chromosome breakage (37)

Genes with this phenotype in their diseases (35):
- ATM (ATM serine/threonine kinase): Ataxia-telangiectasia (ORPHA:100, very frequent)
- BLM (BLM RecQ like helicase): Bloom syndrome (OMIM:210900)
- BRCA1 (BRCA1 DNA repair associated): Fanconi anemia (ORPHA:84, very frequent)
- BRCA2 (BRCA2 DNA repair associated): Fanconi anemia (ORPHA:84, very frequent)
- BRIP1 (BRCA1 interacting DNA helicase 1): Fanconi anemia (ORPHA:84, very frequent)
- CDCA7 (cell division cycle associated 7): ICF syndrome (ORPHA:2268, very frequent)
- CENATAC (centrosomal AT-AC splicing factor): mosaic variegated aneuploidy syndrome 4 (OMIM:620153)
- DNMT3B (DNA methyltransferase 3 beta): ICF syndrome (ORPHA:2268, very frequent)
- ERCC4 (ERCC excision repair 4, endonuclease catalytic subunit): Fanconi anemia (ORPHA:84, very frequent)
- FAAP100 (FA core complex associated protein 100): Fanconi anemia (ORPHA:84, very frequent)
- FANCA (FA complementation group A): Fanconi anemia (ORPHA:84, very frequent)
- FANCB (FA complementation group B): Fanconi anemia complementation group B (OMIM:300514, 3/3); Fanconi anemia (ORPHA:84, very frequent)
- FANCC (FA complementation group C): Fanconi anemia (ORPHA:84, very frequent)
- FANCD2 (FA complementation group D2): Fanconi anemia (ORPHA:84, very frequent)
- FANCE (FA complementation group E): Fanconi anemia (ORPHA:84, very frequent)
- FANCF (FA complementation group F): Fanconi anemia (ORPHA:84, very frequent)
- FANCG (FA complementation group G): Fanconi anemia complementation group G (OMIM:614082); Fanconi anemia (ORPHA:84, very frequent)
- FANCI (FA complementation group I): Fanconi anemia (ORPHA:84, very frequent)
- FANCL (FA complementation group L): Fanconi anemia (ORPHA:84, very frequent)
- FANCM (FA complementation group M): Fanconi anemia (ORPHA:84, very frequent)
- HELLS (helicase, lymphoid specific): ICF syndrome (ORPHA:2268, very frequent)
- LIG4 (DNA ligase 4): LIG4 syndrome (ORPHA:99812, very frequent)
- MAD2L2 (mitotic arrest deficient 2 like 2): Fanconi anemia (ORPHA:84, very frequent)
- NBN (nibrin): Nijmegen breakage syndrome (ORPHA:647, very frequent)
- PALB2 (partner and localizer of BRCA2): Fanconi anemia (ORPHA:84, very frequent)
- RAD51 (RAD51 recombinase): Fanconi anemia (ORPHA:84, very frequent)
- RAD51C (RAD51 paralog C): Fanconi anemia (ORPHA:84, very frequent)
- RFWD3 (ring finger and WD repeat domain 3): Fanconi anemia (ORPHA:84, very frequent)
- RMRP (RNA component of mitochondrial RNA processing endoribonuclease): Cartilage-hair hypoplasia (ORPHA:175, occasional)
- SLX4 (SLX4 structure-specific endonuclease subunit): Fanconi anemia (ORPHA:84, very frequent)
- TCN2 (transcobalamin 2): Transcobalamin II deficiency (ORPHA:859, very frequent)
- UBE2T (ubiquitin conjugating enzyme E2 T): Fanconi anemia (ORPHA:84, very frequent)
- UHRF1 (ubiquitin like with PHD and ring finger domains 1): ICF syndrome (ORPHA:2268, very frequent)
- XRCC2 (X-ray repair cross complementing 2): Fanconi anemia (ORPHA:84, very frequent)
- ZBTB24 (zinc finger and BTB domain containing 24): ICF syndrome (ORPHA:2268, very frequent)

Further genes annotated to more specific terms (18):
- PIK3CA (phosphatidylinositol-4,5-bisphosphate 3-kinase catalytic subunit alpha)
- FMR1 (fragile X messenger ribonucleoprotein 1)
- SMARCB1 (SWI/SNF related BAF chromatin remodeling complex subunit B1)
- COX4I1 (cytochrome c oxidase subunit 4I1)
- TERT (telomerase reverse transcriptase)
- RAD50 (RAD50 double strand break repair protein)
- BAP1 (BRCA1 associated deubiquitinase 1)
- SMARCE1 (SWI/SNF related BAF chromatin remodeling complex subunit E1)
- PDGFB (platelet derived growth factor subunit B)
- SUFU (SUFU negative regulator of hedgehog signaling)
- MCM4 (minichromosome maintenance complex component 4)
- TRAF7 (TNF receptor associated factor 7)
- TMEM185A (transmembrane protein 185A)
- RNF168 (ring finger protein 168)
- AKT1 (AKT serine/threonine kinase 1)
- TOP3A (DNA topoisomerase III alpha)
- SMO (smoothened, frizzled class receptor)
- NF2 (NF2, moesin-ezrin-radixin like (MERLIN) tumor suppressor)
